# Edema

Organism: Homo sapiens
Source: Harmonizome dataset DisGeNET Gene-Phenotype Associations
Set type: phenotype
Association: gene-phenotype associations curated from genetic association studies
Measurement: genetic association by data aggregation from genome-wide association and other genetic association studies

An abnormal accumulation of fluid beneath the skin, or in one or more cavities of the body. (Human Phenotype Ontology, HP_0000969)

Genes (183):
SLC29A3, SOD1, MMP9, PTHLH, IL2RG, NPHS1, F12, GBA1, GNPTAB, PLD1, SLC9A1, INS, TIMP1, SCARB2, CALCA, CLCNKA, TET2, CTLA4, TAC1, KCTD1, ANTXR1, TPRKB, OSGEP, ALG9, ACAT1,
POLG, VEGFC, ALB, CD46, NUP107, B2M, TUBB, PDSS2, RAG1, ABCC9, PEX5, COL2A1, TWNK, PTGER3, MVK, CHRNA1, KRT2, IRF1, SLC9A3, COL5A1, SLC25A4, DCLRE1C, ALG12, CD55, NOS3,
LIG4, IBA57, ZNHIT3, IFT172, STAT6, COQ2, MYO1E, KRT13, KIT, EGFR, MAPRE2, LAMB2, RIT1, MEFV, PLCE1, SOX18, FSHR, ERCC5, COQ8B, IL11, APOE, SLC9A2, CD28, TNFRSF1B, VEGFA,
CASP3, GSR, TGM1, GLE1, EBP, LYZ, BCKDHA, NPHS2, ADA, IL6, SMAD4, CXCL8, CFI, POLG2, IL1RN, IL7R, ACTA1, FN1, SERPING1, BSND, MKKS, TNFRSF1A, GJA1, TNF, PRF1,
PLAA, INPPL1, MRPS16, VIP, PSPH, KLHL41, FRG1, TMEM260, FLT4, NOS2, BMPR1A, BLTP1, CCDC88A, MRPS22, CHRNG, SOD2, APOA1, KNG1, SAMHD1, KIF1A, NR3C1, CASP9, ENG, CLCNKB, PHGDH,
NRAS, ELANE, CHRND, RIN2, RAG2, CFH, ACTN4, NLRC4, HMGCL, GJC2, PTGS2, CAT, DSP, POMC, TEK, USP8, PEX2, ERBB3, LPIN2, AIP, FECH, DUX4, FRMD4A, MAP2K6, FOXG1,
SHANK3, GBE1, LYST, GPR101, MYD88, KLHL40, FGA, LMOD3, PTPRO, GNAQ, AMN, OXT, ARHGDIA, RRM2B, UBR1, SMCHD1, RYR1, NLRP3, SLC26A2, ACTB, IL18, DIS3L2, ACTG1, NR2E3, TCF4,
PRKAR1A, CASP8, SGPL1, BDKRB1, CHD7, NEB, CAMTA1, PIEZO1

Link: https://www.disgenet.org/browser/0/1/0/C0522035
